Organism: Homo sapiens
Source: Human Phenotype Ontology gene annotations

Genes with this phenotype in their diseases (2):
- KIAA0825 (KIAA0825): polydactyly, postaxial, type a10 (OMIM:618498)
- WDPCP (WD repeat containing planar cell polarity effector): heart defect - tongue hamartoma - polysyndactyly syndrome (OMIM:217085, 1/1)

Phenotype: Postaxial polydactyly type A
Supernumerary digits located at the ulnar side of the hand with a complete extra finger and extra metacarpal.
Identifier: HP:0005696
Parent terms: is a Postaxial hand polydactyly
